# N-acylphosphatidylethanolamine-specific phospholipase D activity

Organism: Candidozyma auris
Source: Gene Ontology annotations
Aspect: molecular function
Evidence codes: IEA electronic annotation

Catalysis of the reaction: an N-acyl-1,2-diacyl-sn-glycero-3-phosphoethanolamine (NAPE) + H2O = an N-acylethanolamine (NAE) + a 1,2-diacyl-sn-glycero-3-phosphate + H+.

Genes annotated directly (1):
- B9J08_003171: enables, IEA

Identifier: GO:0070290
Synonyms: N-acyl-phosphatidylethanolamine-specific phospholipase D activity; NAPE-specific phospholipase D activity
Parent terms: is a D-type glycerophospholipase activity
